photoreceptor cell R4 stalk
Drosophila melanogaster, Alliance of Genome Resources curated wild-type expression

Any eye photoreceptor cell stalk (FBbt:00005883) that is part of some photoreceptor cell R4 (FBbt:00004219).

Identifier: FBbt:00005887
Parent terms: is a eye photoreceptor cell stalk; part of photoreceptor cell R4

Genes expressed here (1):
- crb (crumbs): (adult stage, immunohistochemistry) PMID:14724125
